Organism: Homo sapiens
Source: Probes & Drugs

Targets (35):
- AAK1 (AP2 associated kinase 1): inhibitor; biochemical pActivity 6.24
- BMP2K (BMP2 inducible kinase): inhibitor; biochemical pActivity 7.1
- CCNE1 (cyclin E1): biochemical pActivity 8.1
- CCNE2 (cyclin E2): biochemical pActivity 8.1
- CDK16 (cyclin dependent kinase 16): inhibitor; biochemical pActivity 6.78
- CDK17 (cyclin dependent kinase 17): inhibitor; biochemical pActivity 6.1
- CDK2 (cyclin dependent kinase 2): biochemical pActivity 8.1
- CDK6 (cyclin dependent kinase 6): inhibitor; biochemical pActivity 5.67
- CDKL5 (cyclin dependent kinase like 5): inhibitor; biochemical pActivity 7.75
- CSNK2A1 (casein kinase 2 alpha 1): inhibitor; biochemical pActivity 5.77
- CSNK2A2 (casein kinase 2 alpha 2): inhibitor; biochemical pActivity 6.14
- CSNK2A3 (casein kinase 2 alpha 3): inhibitor; biochemical pActivity 5.77
- FLT3 (fms related receptor tyrosine kinase 3): inhibitor; biochemical pActivity 7.5
- GAK (cyclin G associated kinase): inhibitor; biochemical pActivity 6.11
- GSK3A (glycogen synthase kinase 3 alpha): inhibitor; biochemical pActivity 6.84
- GSK3B (glycogen synthase kinase 3 beta): inhibitor; biochemical pActivity 6.86
- JAK1 (Janus kinase 1): inhibitor; biochemical pActivity 7.3
- LATS1 (large tumor suppressor kinase 1): inhibitor; biochemical pActivity 6.87
- MAP4K1 (mitogen-activated protein kinase kinase kinase kinase 1): inhibitor; biochemical pActivity 5.83
- MAPK10 (mitogen-activated protein kinase 10): inhibitor; biochemical pActivity 6.12
- MAPK8 (mitogen-activated protein kinase 8): inhibitor; biochemical pActivity 6.02
- MAPK9 (mitogen-activated protein kinase 9): inhibitor; biochemical pActivity 6.87
- MELK (maternal embryonic leucine zipper kinase): inhibitor; biochemical pActivity 6.11
- MYLK3 (myosin light chain kinase 3): inhibitor; biochemical pActivity 6.3
- NTRK1 (neurotrophic receptor tyrosine kinase 1): inhibitor; biochemical pActivity 6.02
- NUAK1 (NUAK family kinase 1): inhibitor; biochemical pActivity 6.9
- PAK4 (p21 (RAC1) activated kinase 4): inhibitor; biochemical pActivity 6.16
- PRKAA2 (protein kinase AMP-activated catalytic subunit alpha 2): inhibitor; biochemical pActivity 5.91
- RET (ret proto-oncogene): inhibitor; biochemical pActivity 6.41
- RPS6KA4 (ribosomal protein S6 kinase A4): inhibitor; biochemical pActivity 6.36
- STK11 (serine/threonine kinase 11): inhibitor; biochemical pActivity 5.92
- STK16 (serine/threonine kinase 16): inhibitor; biochemical pActivity 5.96
- STK3 (serine/threonine kinase 3): inhibitor; biochemical pActivity 6.13
- STK4 (serine/threonine kinase 4): inhibitor; biochemical pActivity 6.17
- TTK (TTK protein kinase): inhibitor; biochemical pActivity 5.68

Compound: RO0283049-001
